ubiquinone biosynthesis complex
Escherichia coli K-12, Gene Ontology annotations

A protein complex composed of enzymes and accessory factors of the ubiquinone (CoQ) biosynthesis pathway. In E. coli, the complex is composed of seven proteins: UbiE, F, G, H, I, J and K. In eukaryotes, the complex is located on the matrix face of the inner mitochondrial membrane and includes COQ3, COQ4, COQ5, COQ6, COQ7, COQ9.

Identifier: GO:0110142
Synonyms: complex Q; CoQ Biosynthetic Complex; CoQ metabolon; CoQ-synthome; Ubi complex
Parent terms: is a catalytic complex
Aspect: cellular component
Evidence codes: IDA direct assay; IEA electronic annotation

Genes annotated directly (7):
- ubiE (bifunctional 2-octaprenyl-6-methoxy-1,4-benzoquinol methylase and demethylmenaquinone methyltransferase): part of, IDA PMID:30686758
- ubiJ (ubiquinone biosynthesis accessory factor UbiJ): part of, IDA PMID:30686758
- ubiF (3-demethoxyubiquinol 3-hydroxylase): part of, IDA PMID:30686758; IEA
- ubiG (bifunctional 3-demethylubiquinone-8 3-O-methyltransferase and 2-octaprenyl-6-hydroxyphenol methylase): part of, IDA PMID:30686758
- ubiK (ubiquinone biosynthesis accessory factor UbiK): part of, IDA PMID:30686758
- ubiH (2-octaprenyl-6-methoxyphenol 4-hydroxylase): part of, IDA PMID:30686758; IEA
- ubiI (2-octaprenylphenol 6-hydroxylase): part of, IDA PMID:30686758; IEA
